Gene list: PMC7426400-Data Sheet 1.docx-19-BACH1 BACH1
Species: Homo sapiens
Database: Enrichr library Rummagene transcription factors
Study: PMC7426400
Set type: gene sets mined from supplementary tables of open-access papers
Resource: https://rummagene.com/

Genes (11):
- CREBBP (CREB binding lysine acetyltransferase)
- ELK1 (ETS transcription factor ELK1)
- FOSL2 (FOS like 2, AP-1 transcription factor subunit)
- GATA3 (GATA binding protein 3)
- JUND (JunD proto-oncogene, AP-1 transcription factor subunit)
- NCOR1 (nuclear receptor corepressor 1)
- PAX5 (paired box 5)
- SMARCA4 (SWI/SNF related BAF chromatin remodeling complex subunit ATPase 4)
- STAT1 (signal transducer and activator of transcription 1)
- TCF12 (transcription factor 12)
- ZNF143 (zinc finger protein 143)
